Relations of Homo sapiens TUBE1 in MSigDB transcription factor motif sets, through Pathway Commons

TUBE1 has its expression controlled by RFX1.